regulation of cell differentiation
Candida tropicalis MYA-3404, Gene Ontology annotations

Any process that modulates the frequency, rate or extent of cell differentiation, the process in which relatively unspecialized cells acquire specialized structural and functional features.

Identifier: GO:0045595
Parent terms: is a regulation of developmental process; is a regulation of cellular process
Regulates: regulates cell differentiation
Aspect: biological process
Evidence codes: IEA electronic annotation

Genes annotated directly (2):
- SIR2 (Sir2p): acts upstream of or within, IEA
- EFH1 (KilA-N domain-containing transcriptional regulator EFH1): acts upstream of or within, IEA
